# decreased cellular ornithine level

Organism: Schizosaccharomyces pombe
Source: PomBase single-locus phenotype annotations

A cell phenotype observed in the vegetative growth phase of the life cycle in which the amount of L-ornithine measured in a cell is lower than normal.

Genes whose perturbation gives this phenotype (1):
- atg22 (vacuolar amino acid transmembrane transporter Atg22): atg22delta (deletion, Substance quantification) PMID:21307582

Identifier: FYPO:0001564
Synonyms: decreased cellular L-ornithine level; decreased cellular ornithine level during vegetative growth; reduced cellular ornithine level
Parent terms: is a decreased level of substance in cell during vegetative growth
Child terms with annotated genes: decreased vacuolar ornithine level (1)
